# poly(ADP-ribose) glycohydrolase activity

Organism: Danio rerio
Source: Gene Ontology annotations
Aspect: molecular function
Evidence codes: IBA biological aspect of ancestor; IEA electronic annotation; ISS sequence or structural similarity

Catalysis of the hydrolysis of poly(ADP-ribose) at glycosidic (1''-2') linkage of ribose-ribose bond to produce free ADP-ribose.

Genes annotated directly (3):
- adprs (ADP-ribosylserine hydrolase): enables, IEA; ISS; IBA
- parga (poly (ADP-ribose) glycohydrolase a): enables, IEA; IBA
- pargl (poly (ADP-ribose) glycohydrolase, like): enables, IEA; IBA

Identifier: GO:0004649
Parent terms: is a hydrolase activity, hydrolyzing O-glycosyl compounds
